Set: HSF1-23293686-STHDH_STRIATAL-MOUSE
Species: Mus musculus (genes given as human orthologs)
Database: Harmonizome dataset ChEA Transcription Factor Binding Site Profiles
Study: PMID:23293686
Set type: transcription factor binding site profile
Association: gene-transcription factor binding site profile associations from low-throughput or high-throughput transcription factor functional studies
Measurement: association by data aggregation

Genes (845):
ABCC1, ABCD1, ABLIM1, ABT1, ACACB, ACOT7, ACOXL, ACTB, ACTR5, ACTRT3, ADGRA3, ADPRS, AFF1, AFMID, AGBL5, AGER, AGFG2, AHSA1, AHSA2P, AIFM3, AKR7A2, AKT1S1, ALDH2, ALDH3B1, ALOXE3,
ALPI, AMBRA1, AMOTL2, ANAPC16, ANG, ANGPTL4, ANKRD55, ANP32E, ANXA2, ANXA4, AOX1, AP4E1, AP5B1, APBA3, API5, APTX, ARFIP1, ARHGAP10, ARHGEF39, ARID3A, ARID5B, ARL4A, ARL5C, ARL6IP4, ARMC2,
ARPC1B, ARRDC5, ARTN, ASB11, ASCC1, ASS1, ATAD2, ATF3, ATL3, ATP2C1, ATP2C2, ATP5MF, ATP5PD, ATP5PO, ATP6V1A, ATP6V1G1, ATPSCKMT, AUP1, AURKB, AZI2, AZIN1, B3GLCT, B3GNT1, B3GNT7, BAG3,
BBS12, BCAP31, BCAR1, BCO1, BICD2, BLTP2, BMAL1, BNIP1, BNIPL, BORCS6, BPIFC, BRCA1, BRMS1, BRSK1, BSG, BST2, BTC, BTG1, BTN1A1, C11orf52, C11orf91, C18orf54, C1orf56, C2orf72, CACYBP,
CANX, CAPN2, CARS2, CASP14, CASTOR1, CATSPER2, CBX3, CBX6, CCDC117, CCDC167, CCDC25, CCDC88C, CCK, CCND3, CCT3, CCT4, CCT5, CCT6A, CCT7, CCT8, CD300E, CDKL3, CEBPB, CELA1, CELF2,
CELF5, CENPF, CENPK, CENPT, CEP57, CEP57L1, CEPT1, CFAP418, CFLAR, CHCHD2, CHD3, CHD5, CHORDC1, CHRAC1, CIT, CLCN6, CLPTM1L, CLTB, CLU, CMTM4, CMTR1, CNFN, CNKSR3, CNPY1, COASY,
COL27A1, COL6A3, COMMD1, COMP, CPN1, CPNE5, CRACDL, CRAMP1, CREB3L3, CRELD1, CRYAB, CTNNA3, CTSB, CTSZ, CXCL10, CXCR2, CYB561, CYB5A, CYB5R4, CYBC1, CYLD, CYS1, DACT2, DBH, DCAKD,
DCTN5, DCUN1D5, DDI2, DDIT4, DDR2, DDX23, DEAF1, DENND1B, DEPTOR, DFFA, DIPK1A, DKK3, DNAAF3, DNAH2, DNAJA1, DNAJA4, DNAJB1, DNAJB2, DNAJB4, DNAJB5, DNAJB7, DNAJC11, DNM3OS, DNMBP, DNMT1,
DOC2B, DRAM2, DRG2, DSCAML1, DUSP1, DYNC2H1, DYNLL1, DZIP1L, EARS2, EDRF1, EEF2K, EEIG2, EIF3H, EIF4A2, EIF4B, ELF1, ELK3, ELL, ELOVL5, EMC6, EMILIN3, ENAH, ENOX1, ENTREP1, EPHB6,
EPN3, ERO1B, ERP44, ESCO2, ESR1, EXOSC6, FADD, FAHD1, FAM76B, FANCE, FBLN2, FBLN7, FBXL14, FBXO31, FBXO42, FBXO7, FBXW8, FGF19, FGFR4, FHAD1, FITM2, FKBP4, FKBP8, FLNB, FLNC,
FMC1, FOSB, FOXA1, FOXD3, FOXN1, FRMD4A, FUBP1, FXR1, FYB1, GADD45G, GAL3ST1, GAL3ST3, GANAB, GAPDH, GCNT2, GDF1, GDF15, GFRA1, GFRA4, GGA3, GGT6, GIPC3, GJA1, GJB4, GJB5,
GJB6, GJC1, GLA, GLIPR1, GLP1R, GNAS, GOLGA1, GOT1, GPR161, GPR176, GPR68, GPX6, GRAMD1B, GRAP, GRIN3B, GSE1, GSG1, GSN, GUCY2GP, GZMM, H1-2, H2AC11, H2AC12, H2AC13, H2AC14,
H2AC8, H2BC11, H2BC12, H2BC13, H2BC3, H2BC7, H2BC8, H3C10, H3C3, H3C4, H3C8, H4C4, H4C8, H4C9, HAGH, HAS1, HCST, HDAC1, HDLBP, HEATR5A, HERC4, HERPUD1, HES2, HES7, HEXIM2,
HIGD1A, HIKESHI, HIVEP1, HIVEP3, HMG20B, HMGCLL1, HNRNPA2B1, HNRNPH2, HOXB5, HOXB6, HOXB7, HRH1, HRNR, HSF2, HSP90AA1, HSP90AB1, HSP90B1, HSPA1A, HSPA1B, HSPA1L, HSPA4L, HSPA8, HSPB1, HSPB2, HSPB8,
HSPBP1, HSPD1, HSPE1, HTRA2, HTRA3, HYCC1, IER5, IFITM2, IFITM5, IFT140, IGDCC4, IL17RC, IL33R, IL4I1, ILF2, IMP4, ING1, INTS2, INTS5, INVS, IQCE, IRAK2, IRAK3, IRGM, IRS1,
ITGA6, ITGB7, IZUMO4, JARID2, JMJD6, JRK, JUN, JUND, KANSL1, KATNIP, KCNA7, KCTD18, KCTD2, KIAA0586, KIF21A, KIF3B, KISS1R, KLC1, KLHL26, KNL1, KNTC1, KPNB1, KRTAP1-5, KRTAP4-9, KXD1,
LAMC2, LAPTM4B, LASP1, LCK, LEPROTL1, LGALS1, LGALS7, LHB, LIMD1, LIMS1, LIPE, LMAN2L, LMNB1, LMNTD1, LOC102288414, LOXL4, LPCAT2, LRP1, LRP6, LRRC61, LSM2, LSM4, LTA4H, LTBP3, LTO1,
MACROD1, MAFF, MAFK, MAGI3, MAGOH, MAP2, MAP2K2, MAP3K20, MAT2A, MATR3, MAVS, MBNL1, MC3R, MCL1, MCRIP2, MDM4, MECOM, MED16, MED21, METTL23, METTL26, MFSD11, MICAL3, MICALL1, MIF4GD,
MIGA1, MKNK2, MLX, MNS1, MNT, MOB3A, MOK, MORC4, MORF4L2, MPDZ, MPZL1, MRFAP1, MRGPRE, MRPL14, MRPL18, MRPL33, MRPL38, MRPL54, MRPL58, MRPS2, MRPS23, MRPS6, MRPS7, MTF1, MTHFR,
MTRF1, MTVR2, MVB12A, MX2, MYCBPAP, MYDGF, MYL12B, MYL7, MYNN, MYO18A, MYO1D, MYO1H, MYO3B, MYO5C, MYRFL, NAA16, NAA30, NAA50, NADK, NARF, NBR1, NCLN, NCOA7, NDUFA6, NDUFAB1,
NDUFS7, NECAB2, NEMF, NEURL3, NEUROD2, NFAM1, NFAT5, NFE2L1, NIBAN1, NINL, NME1, NOL12, NPAS4, NPR1, NR0B2, NR1H2, NR1H4, NTAQ1, NTF4, NUDC, NUMB, NUP153, NUTF2, OAZ1, OGFOD2,
OGN, OPN1SW, OPTC, OR2B2, OR6S1, ORM2, ORMDL3, OSBPL3, OSGIN1, OSMR, P4HA1, PADI3, PALB2, PALM2AKAP2, PAPOLA, PARP3, PCNX4, PCYOX1, PDE4C, PDIA3, PEDS1, PEG10, PEX11B, PEX14, PFDN5,
PGD, PGF, PGLYRP2, PGS1, PHKG1, PHLDA1, PI4K2B, PIERCE1, PIGP, PITPNM2, PKNOX1, PLA2G3, PLEC, PLEKHF1, PLEKHG2, PLIN3, PLK1, PLLP, PLOD2, PLXDC1, PMAIP1, POC1A, POLD1, POLE2, POLE4,
POLG, POLR3E, PPID, PPP1CC, PPP3CA, PPP6R3, PPWD1, PRADC1, PRDX1, PRKAB2, PRMT5, PRRG4, PRSS16, PRSS23, PRUNE2, PSCA, PSMA3, PSMA7, PSMC3IP, PSMD3, PSPH, PTCH1, PTGES3, PTMA, PTOV1,
PTPRS, PXYLP1, R3HDM4, RAB11A, RAB31, RAB32, RAB5A, RABAC1, RABL2A, RADIL, RAI1, RANGAP1, RASA4, RASGEF1B, RBFA, RBM38, RBM8A, RCAN1, RET, RHOF, RIN3, RNASE12, RNASE4, RNF150, RNF207,
RNF25, RPA1, RPL22, RPL6, RPS13, RRAS, RRP9, RS1, RSAD1, RSRC2, RUNDC3A, SACM1L, SARAF, SBNO2, SCAF1, SDC4, SEC14L1, SEC31A, SEC62, SEMA3E, SEMA4B, SEMA4D, SERPINB6, SERPING1, SERPINH1,
SET, SETX, SF1, SF3B2, SFN, SGCE, SGK1, SH3KBP1, SHF, SHQ1, SIN3B, SINHCAF, SIT1, SKP1, SLC12A8, SLC19A2, SLC1A7, SLC25A15, SLC25A25, SLC25A29, SLC25A38, SLC35B2, SLC35C1, SLC35E2B, SLC37A2,
SLC38A2, SLC5A3, SLC66A1, SLIT3, SMARCC2, SMDT1, SMPDL3B, SMYD4, SNAI1, SNX18, SNX24, SNX3, SOX13, SPARC, SPART, SPEN, SPPL3, SPSB2, SPTBN1, SPTY2D1, SRSF2, SRXN1, SS18L1, SSC4D, ST13,
STAM, STARD6, STAT6, STEEP1, STIM2, STIP1, STK36, STMN1, STN1, STON1, SULF2, SUN1, SUPT5H, SWT1, SYF2, SZRD1, TAGLN, TAOK3, TAX1BP3, TBC1D17, TCP1, TCP11L1, TEAD4, TENM4, THAP11,
THBS2, THEM4, THEM6, TIA1, TIMM9, TIMP3, TK1, TM7SF3, TMBIM4, TMEM107, TMEM259, TMEM33, TMEM39B, TMEM50A, TMEM59L, TMEM63B, TMEM80, TMPO, TMPRSS9, TNK2, TNS3, TOR4A, TP73, TPCN1, TPI1,
TPST2, TPT1, TRA2B, TRAF1, TRAF3, TRIB3, TRIM27, TRIM3, TRIM41, TRIM65, TRIM7, TRIOBP, TRMT1L, TRPV2, TSACC, TSEN2, TSPAN11, TSPYL2, TTC3, TUBA3E, TUBB1, TUBGCP4, TULP2, TXNIP, TXNRD1,
TYROBP, UBB, UBC, UBE2A, UBE2B, UBE2D3, UBE2F, UBE2G2, UBE2H, UBE2V1, UBFD1, UBQLN1, UBR2, UBXN4, UNC93B1, UQCC3, UQCR10, USE1, USP3, USP33, USPL1, UTP23, UTRN, VIPAS39, VMA22,
VPS18, VSTM2L, VWA1, WARS1, WBP4, WDR1, WDR18, WFDC1, WNT1, WNT7B, WRAP73, WWP2, XIRP1, XPNPEP3, XPO1, YPEL5, YWHAG, YWHAH, ZBED5, ZBTB38, ZC3H12A, ZC3HAV1, ZCCHC13, ZCCHC2, ZFAND1,
ZFAND2A, ZFP36, ZKSCAN1, ZKSCAN5, ZMAT2, ZMAT5, ZMIZ2, ZMYM5, ZMYND11, ZMYND8, ZNF184, ZNF205, ZNF335, ZNF394, ZNF623, ZNF692, ZNF706, ZNHIT3, ZNRD2, ZSCAN29
